interleukin-5 receptor binding
Bos taurus, Gene Ontology annotations

Binding to an interleukin-5 receptor.

Identifier: GO:0005137
Parent terms: is a cytokine receptor binding; is a growth factor receptor binding
Aspect: molecular function
Evidence codes: IEA electronic annotation

Genes annotated directly (2):
- IL5 (interleukin 5): enables, IEA
- SDCBP (syndecan binding protein): enables, IEA
